GO term: atrial septum morphogenesis
Species: Homo sapiens
Database: Gene Ontology annotations
Description: The developmental process in which atrial septum is generated and organized. The atrial septum separates the upper chambers (the atria) of the heart from one another.
Identifier: GO:0060413
Synonyms: interatrial septum morphogenesis
Parent terms: is a cardiac septum morphogenesis; part of cardiac atrium morphogenesis; part of atrial septum development
Child terms with annotated genes: atrial septum primum morphogenesis (4); atrial septum secundum morphogenesis (1)
Aspect: biological process
Evidence codes: IEA electronic annotation; IMP mutant phenotype; ISS sequence or structural similarity

Genes annotated directly (4):
- GATA4 (GATA binding protein 4): involved in, IMP PMID:12845333
- NKX2-5 (NK2 homeobox 5): involved in, IMP PMID:10587520; IMP PMID:9651244
- NOTCH2 (notch receptor 2): involved in, IMP PMID:16773578
- TBX20 (T-box transcription factor 20): involved in, IMP PMID:17668378; IMP PMID:18834961; IMP PMID:19762328

Genes annotated directly: involved in, ISS; IEA (5):
- BMPR2 (bone morphogenetic protein receptor type 2)
- TGFB2 (transforming growth factor beta 2)
- HEY2 (hes related family bHLH transcription factor with YRPW motif 2)
- ZFPM1 (zinc finger protein, FOG family member 1)
- ISL1 (ISL LIM homeobox 1)

Further genes annotated to more specific terms (2):
ACVR1 SOX4
